Organism: Mus musculus
Source: Enrichr library MGI Mammalian Phenotype Level 4 2024
Set type: genes associated with a phenotype
Resource: http://www.informatics.jax.org/

Genes (15):
- Bmp8b (bone morphogenetic protein 8b)
- Clcn2 (chloride channel, voltage-sensitive 2)
- Dhcr24 (24-dehydrocholesterol reductase)
- Hip1 (huntingtin interacting protein 1)
- Ip6k1 (inositol hexaphosphate kinase 1)
- Nsun2 (NOL1/NOP2/Sun domain family member 2)
- Sms (spermine synthase)
- Smyd4 (SET and MYND domain containing 4)
- Socs7 (suppressor of cytokine signaling 7)
- THUMPD3-AS1
- Trim37 (tripartite motif-containing 37)
- Tusc2 (tumor suppressor 2, mitochondrial calcium regulator)
- Ubb (ubiquitin B)
- Ubr2 (ubiquitin protein ligase E3 component n-recognin 2)
- Usp42 (ubiquitin specific peptidase 42)

Gene set: Testis Degeneration MP:0013600
